Organism: Drosophila melanogaster
Source: FlyBase phenotype annotations (phenotypic class, or the anatomical structure affected)

Genes whose perturbation gives this phenotype (11):
- bam (bag of marbles): bam<Δ86> PMID:15927177
- BubR1 (Bub1-related kinase): BubR1<AAN> (decreased number) PMID:32579921; BubR1<D1326A> (decreased number) PMID:32579921; BubR1<K1204A> (decreased number) PMID:32579921
- enok (enoki mushroom): enok<1> (progressive, somatic clone) PMID:24120347; enok<2> (progressive, somatic clone) PMID:24120347
- N (Notch): N<int.Act5C> (increased number) PMID:17070683; N<264-39> PMID:17287246; N<55e11> PMID:21200027; 1 more
- ovo (ovo): ovo<D1rv23> PMID:17287246
- pigs (pickled eggs): pigs<1> (increased number) PMID:20150280
- pyd (polychaetoid): pyd<ex147> (increased number) PMID:21200027; pyd<tam> (increased number) PMID:21200027
- RanBPM (Ran-binding protein M): RanBPM<Δ> PMID:18762575; RanBPM<ΔN> PMID:18762575
- tai (taiman): tai<61G1> (somatic clone) PMID:21423150; tai<k15101> (somatic clone) PMID:21423150
- tj (traffic jam): tj<PL3> (adult stage) PMID:28542174; tj<PL3> (prepupal stage) PMID:28542174; tj<z4735> (adult stage, cell autonomous, somatic clone) PMID:28542174
- trol (terribly reduced optic lobes): trol<null> (somatic clone) PMID:33621481

Phenotype: germarium cap cell
Somatic cell found posterior to the terminal filament. There is a group of 2-6 cells which are usually positioned asymmetrically on one side of the germarium tip, capping the underlying germ line stem cells.
Identifier: FBbt:00004868
Parent terms: is a somatic cell of ovariole; part of germarium region 1
